growth of a germarium-derived egg chamber (GO:0007295)
Drosophila melanogaster, FlyEnrichr library GO Biological Process GeneRIF Predicted zscore

Set type: genes predicted for the term from their co-expression with genes already linked to it

Genes (9):
vimar emb Nup154 cnk Spc105R pds5 POSH PolH Ge-1
